Organism: Homo sapiens
Source: Harmonizome dataset Pathway Commons Protein-Protein Interactions
Set type: interacting protein
Association: protein-protein associations from low-throughput or high-throughput protein-protein interaction data
Measurement: association by data aggregation

Genes (27):
GNAI1, TTC21B, GPR161, GNAI3, GNAI2, ADCY5, GNAS, ADCY8, ELAVL1, WDR35, TULP3, ADCY7, GNAZ, ADCY9, ADCY4, ADCY3, CALM1, ADCY10, ADCY1, IFT140, HCN4, ADCY2, IFT122, HCN1, WDR19,
GNAL, ADCY6

Gene list: HCN3
hyperpolarization activated cyclic nucleotide gated potassium channel 3. This gene encodes a multi-pass membrane protein that functions as a voltage gated cation channel. The encoded protein is a member of a family of closely related cyclic adenosine monophosphate-binding channel proteins. Alternative splicing results in multiple transcript variants. [provided by RefSeq, Aug 2012] (NCBI Entrez Gene Database, 57657)
Link: http://www.ncbi.nlm.nih.gov/gene/57657
